chemical compound accumulation: increased (lithium(1+))
Saccharomyces cerevisiae S288C, Saccharomyces Genome Database phenotype annotations

Parent terms: is a chemical compound accumulation: increased

Genes whose perturbation gives this phenotype (36):
- NAM7 (ATP-dependent RNA helicase NAM7): null, classical genetics, lithium chloride (100mM), significant 1.7-fold increase in the accumulation of Li+ relative to wt cells treated with a nonleth PMID:38142127
- STP22 (ubiquitin-binding ESCRT-I subunit protein STP22): null, homozygous diploid, lithium chloride (0.2M), intracellular content 2 times greater than the wild-type control PMID:20206679
- GIS4 (Gis4p): null, homozygous diploid, lithium chloride (0.2M), intracellular content 2-3 times greater than the wild-type control PMID:20206679
- VPS8 (CORVET complex membrane-binding subunit VPS8): null, homozygous diploid, lithium chloride (0.2M), intracellular content 2 times greater than the wild-type control PMID:20206679
- YML094C-A: null, homozygous diploid, lithium chloride (0.2M), intracellular content 2-3 times greater than the wild-type control PMID:20206679
- RVS161 (amphiphysin-like protein RVS161): null, homozygous diploid, lithium chloride (0.2M), intracellular content 2-3 times greater than the wild-type control PMID:20206679
- MON2 (Mon2p): null, homozygous diploid, lithium chloride (0.2M), intracellular content 2-3 times greater than the wild-type control PMID:20206679
- PEP7 (phosphatidylinositol-3-phosphate binding protein): null, homozygous diploid, lithium chloride (0.2M), intracellular content 2-3 times greater than the wild-type control PMID:20206679
- YOR376W (uncharacterized protein): null, classical genetics, lithium chloride (100mM), increase in the accumulation of Li+ relative to wt cells treated with a nonlethal EC10 concentration PMID:38142127
- VPS53 (Vps53p): null, homozygous diploid, lithium chloride (0.2M), intracellular content 4 times greater than the wild-type control PMID:20206679
- BDF1 (chromatin-binding protein BDF1): null, homozygous diploid, lithium chloride (0.2M), intracellular content 2-3 times greater than the wild-type control PMID:20206679
- GCN5 (histone acetyltransferase GCN5): null, classical genetics, lithium chloride (100mM), 1.2-fold increase in the accumulation of Li+ relative to wt cells treated with a nonlethal EC10 conc PMID:38142127
- CSG2 (mannosylinositol phosphorylceramide synthase regulatory subunit): null, homozygous diploid, lithium chloride (0.2M), intracellular content 2-3 times greater than the wild-type control PMID:20206679
- VPS33 (tethering complex ATP-binding subunit VPS33): null, homozygous diploid, lithium chloride (0.2M), intracellular content 4 times greater than the wild-type control PMID:20206679
- VPS69 (Dubious open reading frame; unlikely to encode a functional protein, based on available experimental and comparative sequence data; not conserved in closely related Saccharomyces species; 85% of ORF overlaps the verified gene SRP54; deletion causes a vacuolar protein sorting defect): null, homozygous diploid, lithium chloride (0.2M), intracellular content 4 times greater than the wild-type control PMID:20206679
- DCW1 (putative mannan endo-1,6-alpha-mannosidase): null, classical genetics, lithium chloride (100mM), increase in the accumulation of Li+ relative to wt cells treated with a nonlethal EC10 concentration PMID:38142127
- RSC1 (RSC subunit protein RSC1): null, homozygous diploid, lithium chloride (0.2M), intracellular content 2-3 times greater than the wild-type control PMID:20206679
- QDR2 (cation transporter): null, classical genetics, lithium chloride (0.4M) PMID:23106982
- ELO3 (fatty acid elongase ELO3): null, homozygous diploid, lithium chloride (0.2M), intracellular content 2-3 times greater than the wild-type control PMID:20206679
- VPS16 (tethering complex subunit VPS16): null, homozygous diploid, lithium chloride (0.2M), intracellular content 4 times greater than the wild-type control PMID:20206679
- YPK3 (putative protein kinase YPK3): null, classical genetics, lithium chloride (100mM), significant 1.7-fold increase in the accumulation of Li+ relative to wt cells treated with a nonleth PMID:38142127
- VAM3 (SNAP receptor VAM3): null, homozygous diploid, lithium chloride (0.2M), intracellular content 4 times greater than the wild-type control PMID:20206679
- VPS52 (Vps52p): null, homozygous diploid, lithium chloride (0.2M), intracellular content 2 times greater than the wild-type control PMID:20206679
- TRK1 (Trk1p): null, homozygous diploid, lithium chloride (0.2M), intracellular content 2-3 times greater than the wild-type control PMID:20206679
- SCP160 (Scp160p): null, homozygous diploid, lithium chloride (0.2M), intracellular content 2-3 times greater than the wild-type control PMID:20206679
- PLC1 (phosphatidylinositol phospholipase C): null, homozygous diploid, lithium chloride (0.2M), intracellular content 2-3 times greater than the wild-type control PMID:20206679
- VPS75 (Vps75p): null, homozygous diploid, lithium chloride (0.2M), intracellular content 2 times greater than the wild-type control PMID:20206679
- IMP21 (Imp21p): null, homozygous diploid, lithium chloride (0.2M), intracellular content 2-3 times greater than the wild-type control PMID:20206679
- VPS3 (CORVET complex subunit VPS3): null, homozygous diploid, lithium chloride (0.2M), intracellular content 2 times greater than the wild-type control PMID:20206679
- GUP1 (O-acyltransferase): null, homozygous diploid, lithium chloride (0.2M), intracellular content 2-3 times greater than the wild-type control PMID:20206679
- NMD2 (Nmd2p): null, classical genetics, lithium chloride (100mM), significant 1.9-fold increase in the accumulation of Li+ relative to wt cells treated with a nonleth PMID:38142127
- VPS9 (guanine nucleotide exchange factor VPS9): null, homozygous diploid, lithium chloride (0.2M), intracellular content 2 times greater than the wild-type control PMID:20206679
- VPS36 (ESCRT-II subunit protein VPS36): null, homozygous diploid, lithium chloride (0.2M), intracellular content 2 times greater than the wild-type control PMID:20206679
- MDM20 (Mdm20p): null, homozygous diploid, lithium chloride (0.2M), intracellular content 2-3 times greater than the wild-type control PMID:20206679
- PEP3 (tethering complex subunit PEP3): null, homozygous diploid, lithium chloride (0.2M), intracellular content 4 times greater than the wild-type control PMID:20206679
- NCA2 (Nca2p): null, classical genetics, lithium chloride (100mM), significant increase in the accumulation of Li+ relative to wt cells treated with a nonlethal EC10 c PMID:38142127
